Organism: Caenorhabditis elegans
Source: Alliance of Genome Resources curated wild-type expression

Genes expressed here (1):
- dig-1 (Mesocentin): (Nematoda Life Stage, in situ reporter) PMID:16887823

Structure: SM2L.p
post-embryonic cell of pedigree SM2L.p
Identifier: WBbt:0007319
Parent terms: is a post-embryonic cell
